Enterobacter sp. 638: curated Gene Ontology annotations
Source: UniProt-GOA
Evidence codes: IDA direct assay; ISS sequence or structural similarity

periplasmic space (cellular component, GO:0042597)
- aphA (Class B acid phosphatase): located in, ISS

plasma membrane (cellular component, GO:0005886)
- leuE (Leucine efflux protein): located in, ISS
- lsrA (Autoinducer 2 import ATP-binding protein LsrA): located in, ISS

alpha,alpha-trehalose-phosphate synthase (UDP-forming) activity (molecular function, GO:0003825)
- otsA (Trehalose-6-phosphate synthase): enables, ISS

glycerol kinase activity (molecular function, GO:0004370)
- glpK (Glycerol kinase): enables, ISS

magnesium ion binding (molecular function, GO:0000287)
- Ent638_0932 (D-galactonate dehydratase family member Ent638_0932): enables, IDA PMID:24697546
- Ent638_1932 (D-galactonate dehydratase family member Ent638_1932): enables, IDA PMID:24697546
- cof (HMP-PP phosphatase): enables, ISS

mannonate dehydratase activity (molecular function, GO:0008927)
- Ent638_1932: enables, IDA PMID:24697546

phosphatase activity (molecular function, GO:0016791)
- cof: enables, ISS

protein homodimerization activity (molecular function, GO:0042803)
- hemF (Oxygen-dependent coproporphyrinogen-III oxidase): enables, ISS

ribonucleoside triphosphate phosphatase activity (molecular function, GO:0017111)
- Ent638_0555 (Inosine/xanthosine triphosphatase): enables, ISS

carbohydrate catabolic process (biological process, GO:0016052)
- Ent638_1932: involved in, IDA PMID:24697546

glycerol metabolic process (biological process, GO:0006071)
- glpK: involved in, ISS
